Curated Gene Ontology annotations of one organism
Evidence codes: EXP inferred from experiment; IDA direct assay

extracellular region (cellular component, GO:0005576)
- P86123 (Signiferin-1): located in, IDA PMID:18601958
- P86136 (Deserticolin-1): located in, EXP PMID:18601958

positive regulation of leukocyte proliferation (biological process, GO:0070665)
- P86123: involved in, IDA PMID:18601958

positive regulation of smooth muscle contraction (biological process, GO:0045987)
- P86123: involved in, IDA PMID:18601958

Organism: Crinia deserticola
